Disease: viral infectious disease
Species: Saccharomyces cerevisiae S288C
Database: Alliance of Genome Resources disease annotations
Description: A disease by infectious agent that results in infection, has material basis in Viruses.
Identifier: DOID:934
Synonyms: Viral Disease; viral diseases; Viral Infection; viral infections; Viral Infectious Diseases; Virus Disease
Parent terms: is a disease by infectious agent
Child terms with annotated genes: adult T-cell leukemia/lymphoma (1); hand, foot and mouth disease (2); respiratory syncytial virus infectious disease (1); viral hepatitis (17); chronic fatigue syndrome (1); DNA Virus Infections (20); Viral Skin Diseases (5); Opportunistic Infections (15); RNA Virus Infections (32); Central Nervous System Viral Diseases (2); Sexually Transmitted Diseases (9); Slow Virus Diseases (3); Tumor Virus Infections (10); Arbovirus Infections (2)
Evidence codes: IEA electronic annotation

Associated genes (6):
- YLR001C (uncharacterized protein): marker via orthology, IEA based on POSTN (Hsa)
- UBC8 (E2 ubiquitin-conjugating protein UBC8): implicated via orthology, IEA based on UbcE2H (Dme)
- CTT1 (catalase T): marker via orthology, IEA based on CAT (Hsa)
- ORM2 (sphingolipid homeostasis protein ORM2): marker via orthology, IEA based on ORMDL3 (Hsa)
- CTA1 (catalase A): marker via orthology, IEA based on CAT (Hsa)
- ORM1 (sphingolipid homeostasis protein ORM1): marker via orthology, IEA based on ORMDL3 (Hsa)

Further genes annotated to more specific terms (58):
- PTP1 (tyrosine protein phosphatase PTP1)
- AHP1 (thioredoxin peroxidase AHP1)
- AGE2 (GTPase-activating protein AGE2)
- MET13 (methylenetetrahydrofolate reductase (NAD(P)H) MET13)
- TEP1 (putative phosphatidylinositol-3,4,5-trisphosphate 3-phosphatase)
- CTS2 (putative chitinase)
- ALT2 (alanine transaminase ALT2)
- SKP1 (SCF ubiquitin ligase subunit SKP1)
- TEL1 (DNA-binding protein kinase TEL1)
- CDC33 (translation initiation factor eIF4E)
- STE6 (ATP-binding cassette a-factor transporter STE6)
- GCD10 (tRNA 1-methyladenosine methyltransferase subunit GCD10)
- EST2 (telomerase reverse transcriptase)
- FRE8 (putative ferric-chelate reductase)
- CCT2 (chaperonin-containing T-complex subunit CCT2)
- CPR3 (peptidylprolyl isomerase CPR3)
- BAS1 (Bas1p)
- IPL1 (aurora kinase)
- MET12 (methylenetetrahydrofolate reductase (NAD(P)H) MET12)
- IKS1 (protein kinase IKS1)
- SEC13 (GTPase-activating protein SEC13)
- SMF3 (putative divalent metal ion transporter SMF3)
- RFC1 (replication factor C subunit 1)
- VPS1 (dynamin-like GTPase VPS1)
- HOG1 (mitogen-activated protein kinase HOG1)
- SMF2 (divalent metal ion transporter SMF2)
- OST6 (dolichyl-diphosphooligosaccharide--protein glycotransferase)
- RPL30 (60S ribosomal protein eL30 RPL30)
- SOD2 (superoxide dismutase SOD2)
- SPE1 (ornithine decarboxylase SPE1)
- ACT1 (actin)
- GTT2 (glutathione transferase GTT2)
- ARF3 (Arf family GTPase ARF3)
- RAD3 (TFIIH/NER complex ATP-dependent 5'-3' DNA helicase subunit RAD3)
- RLI1 (Fe-S cluster-binding ribosome biosynthesis protein)
- SMF1 (divalent metal ion transporter SMF1)
- OST3 (dolichyl-diphosphooligosaccharide--protein glycotransferase OST3)
- ECM38 (gamma-glutamyltransferase)
- SDH8 (Sdh8p)
- PHO85 (cyclin-dependent serine/threonine-protein kinase PHO85)
- BNA2 (dioxygenase BNA2)
- ALT1 (alanine transaminase ALT1)
- FRE5 (putative ferric-chelate reductase)
- PEP4 (proteinase A)
- DAP2 (dipeptidyl aminopeptidase)
- AIM14 (putative metalloreductase)
- UBX7 (Ubx7p)
- GTR2 (Gtr2p)
- ARC15 (Arc15p)
- HUL4 (putative E3 ubiquitin-protein ligase HUL4)
- TMA108 (Tma108p)
- VPS30 (beclin 1)
- YGR054W (translation initiation factor 2A)
- SNU114 (U5 snRNP GTPase SNU114)
- ELA1 (elongin A)
- CPR1 (peptidylprolyl isomerase CPR1)
- HAM1 (nucleoside triphosphate pyrophosphohydrolase HAM1)
- NOP13 (Nop13p)
